nucleotide-binding domain, leucine rich repeat containing receptor signaling pathway
Gallus gallus, Gene Ontology annotations

The series of molecular signals initiated by a ligand binding to a nucleotide-binding domain, leucine rich repeat containing receptor (NLR), and ending with the regulation of a downstream cellular process. NLRs are cytoplasmic receptors defined by their tripartite domain architecture that contains: a variable C-terminus, a middle nucleotide-binding domain, and a LRR domain that is variable in the repeats composition and number.

Identifier: GO:0035872
Synonyms: NLR signaling pathway; nucleotide-binding domain leucine-rich repeat containing receptor signaling pathway; nucleotide-binding domain, leucine rich repeat containing receptor signal transduction; nucleotide-binding domain, leucine rich repeat containing receptor signal transduction pathway; nucleotide-binding domain, leucine rich repeat containing receptor signalling pathway
Parent terms: is a cytoplasmic pattern recognition receptor signaling pathway
Child terms with annotated genes: nucleotide-binding oligomerization domain containing 1 signaling pathway (3); nucleotide-binding oligomerization domain containing 2 signaling pathway (5)
Aspect: biological process
Evidence codes: IEA electronic annotation

Genes annotated directly (1):
- RNF34 (ring finger protein 34): involved in, IEA

Further genes annotated to more specific terms (6):
OTU BIRC8 IRF5 C1orf106 NOD1 RIPK2
